Organism: Homo sapiens
Source: miEAA, NPInter mature

microRNAs (5):
hsa-miR-3139, hsa-miR-320b, hsa-miR-320c, hsa-miR-320d, hsa-miR-4429

microRNA set: NONHSAG027070
